C4orf3 (Homo sapiens): relations recorded in curated interaction databases

C4orf3 interacts with ADGRG3 (IntAct/BioGRID) [PMID 32296183]; AQP2 (BioGRID) [PMID 28931009]; AQP6 (IntAct/BioGRID) [PMID 32296183]; ARL13B (IntAct/BioGRID) [PMID 32296183]; BCL2L13 (IntAct/BioGRID) [PMID 32296183]; BCS1L (BioGRID) [PMID 33961781]; BIK (IntAct/BioGRID) [PMID 32296183]; C5AR2 (IntAct/BioGRID) [PMID 28298427]; CALM1 (BioGRID) [PMID 21516116]; CALM2 (BioGRID) [PMID 21516116]; CALM3 (BioGRID) [PMID 21516116]; CCDC47 (BioGRID) [PMID 35271311]; CCRL2 (IntAct/BioGRID) [PMID 32296183]; CD79A (IntAct/BioGRID) [PMID 32296183]; CISD2 (IntAct/BioGRID) [PMID 32296183]; CLDN9 (IntAct/BioGRID) [PMID 32296183]; CREB3L1 (IntAct/BioGRID) [PMID 32296183]; CXCR2 (IntAct/BioGRID) [PMID 32296183]; CYBC1 (IntAct/BioGRID) [PMID 32296183]; DEGS1 (IntAct/BioGRID) [PMID 26186194, 28514442, 32296183, 33961781]; EBP (IntAct/BioGRID) [PMID 32296183]; EDC4 (IntAct/BioGRID) [PMID 26186194, 28514442, 33961781]; ERGIC3 (IntAct/BioGRID) [PMID 32296183]; ERMP1 (IntAct/BioGRID) [PMID 26186194, 28514442, 33961781]; FAM174A (IntAct/BioGRID) [PMID 32296183].
C4orf3 interacts with FAM209A (IntAct/BioGRID) [PMID 32296183]; FFAR2 (IntAct/BioGRID) [PMID 32296183]; GCN1 (IntAct/BioGRID) [PMID 26186194, 28514442, 33961781]; GJA5 (IntAct/BioGRID) [PMID 32296183]; GJB4 (IntAct/BioGRID) [PMID 32296183]; GJB5 (IntAct/BioGRID) [PMID 32296183]; GLP1R (BioGRID) [PMID 26272612]; GPR61 (IntAct/BioGRID) [PMID 32296183]; HARS2 (BioGRID) [PMID 33961781]; HHATL (IntAct/BioGRID) [PMID 32296183]; HSD17B11 (BioGRID) [PMID 33961781]; HTR2C (IntAct/BioGRID) [PMID 28298427]; IST1 (BioGRID) [PMID 33961781]; JAGN1 (IntAct/BioGRID) [PMID 32296183]; LAPTM5 (IntAct/BioGRID) [PMID 32296183]; LMNA (BioGRID) [PMID 24623722]; LY6G6C (IntAct/BioGRID) [PMID 32296183]; MFSD14B (IntAct/BioGRID) [PMID 32296183]; MILR1 (IntAct/BioGRID) [PMID 32296183]; MMD (IntAct/BioGRID) [PMID 32296183]; MMGT1 (IntAct/BioGRID) [PMID 32296183]; MRM3 (IntAct/BioGRID) [PMID 32296183]; MS4A3 (IntAct/BioGRID) [PMID 32296183]; NCAPH2 (IntAct/BioGRID) [PMID 32296183]; PANX1 (IntAct/BioGRID) [PMID 26186194, 28514442, 33961781].
C4orf3 interacts with PDLIM1 (BioGRID) [PMID 33961781]; PIGS (BioGRID) [PMID 33961781]; PLEKHO1 (IntAct/BioGRID) [PMID 32296183]; PTGES (IntAct/BioGRID) [PMID 32296183]; REEP4 (IntAct/BioGRID) [PMID 32296183]; RETREG3 (IntAct/BioGRID) [PMID 32296183]; RHBDL1 (IntAct/BioGRID) [PMID 32296183]; RHCG (IntAct/BioGRID) [PMID 32296183]; RIGI (BioGRID) [PMID 32513696]; SERINC2 (BioGRID) [PMID 32296183]; SHISAL1 (IntAct/BioGRID) [PMID 32296183]; SLC14A2 (IntAct/BioGRID) [PMID 32296183]; SLC19A3 (IntAct/BioGRID) [PMID 32296183]; SLC25A31 (BioGRID) [PMID 33961781]; SLC35C2 (IntAct/BioGRID) [PMID 32296183]; SLC35E3 (IntAct/BioGRID) [PMID 32296183]; SLC39A2 (IntAct/BioGRID) [PMID 32296183]; SLC41A3 (IntAct/BioGRID) [PMID 32296183]; SLCO3A1 (IntAct/BioGRID) [PMID 32296183]; SMO (IntAct/BioGRID) [PMID 28298427]; SSMEM1 (IntAct/BioGRID) [PMID 32296183]; STX1A (IntAct/BioGRID) [PMID 32296183]; SYNPR (IntAct/BioGRID) [PMID 32296183]; TIMMDC1 (IntAct/BioGRID) [PMID 32296183]; TM4SF19 (IntAct/BioGRID) [PMID 32296183].
C4orf3 interacts with TMEM101 (IntAct/BioGRID) [PMID 32296183]; TMEM237 (IntAct/BioGRID) [PMID 32296183]; TMEM248 (IntAct/BioGRID) [PMID 32296183]; TMEM45A (IntAct/BioGRID) [PMID 32296183]; TMEM45B (IntAct/BioGRID) [PMID 32296183]; TMEM51 (IntAct/BioGRID) [PMID 32296183]; UNC93B1 (BioGRID) [PMID 33961781]; VTA1 (BioGRID) [PMID 33961781]; YIF1A (IntAct/BioGRID) [PMID 32296183].